ZBED5 (zinc finger BED-type containing 5)
Homo sapiens, ChEA3 tissue library, prostate

Content: genes co-expressed with the factor in samples of this tissue

Co-expressed genes (300):
ZNF195, MRPS31, CTR9, SDAD1, WAC, TOPORS, BP-2189O9.2, C11orf58, DNAJC1, ESF1, ARL14EP, CYP2R1, SPTY2D1, PSMD7, TDG, UEVLD, ZNF600, ANKRD20A17P, PRPF18, ZNF28, UBE3A, ERCC4, CWC15, BMS1, GTF2H1,
BORCS7, APOOL, BCLAF1, PIK3C2A, RP11-313J2.1, SNAPC5, SVIP, MTDH, CEP295, CCDC62, ZNF567, USP47, IK, ANKRD49, FRG1, RSRC1, MAPDA, PRPF40A, SMIM10L1, PRRG4, CWF19L2, NKAPD1, RP11-64C12.3, METTL15, IDE,
PPFIA1, FBXO3, BRCC3, BCDIN3D, NUCLEOLIN, OR7E14P, KBTBD6, WBP4, CCDC59, FAM149B1, FGFBP3, DDX46, COIL, NSA2, RPP38, ZNF468, PPIG, API5, RSU1P2, PBRM1, KNOP1, NOL8, SRP72, IGSF22, NBR2,
ZNF816, TYW2, ZNF830, KLHL8, ZNF845, GCSH, PHAX, XX-CR54.1, LIPT2, PDHX, IFTAP, SRD5A3, DHX29, SNRNP48, ANKEF1, CFDP1, ZNF658, CCDC34, RAD52, TMEM86A, AHCTF1, KRIT1, MTPAP, REEP3, XPA,
ANKRD16, NKX6-2, CCDC25, TERF2IP, SLU7, ZNF214, SMC3, TMA16, CDADC1, KRR1, DDX10, SLTM, NAA15, ZNF438, TCEAL8, FAHD1, KIF5B, GTPBP10, PTMA, RP11-755J8.1, IMMP1L, POLR3B, DDX52, OR7E128P, RP11-744K17.8,
ENOX2, MXI1, DDX50, KLHL20, AKTIP, SRP19, FIP1L1, LRRC37A9P, TMEM191C, FAM204A, UTP6, RPF2, ZNF583, C21orf91, MISFA, AGAP5, THOC2, KIF21A, DNAJC7, LRRC49, CEP152, PTER, ZSWIM7, ZNF322, SSB,
LSG1, RPS11P6, BAG5, PIGM, RBMX2, FGF22, UFL1, TMEM161B, POLR1F, MRPL48, CATSPERH, PARG, GPATCH1, SLC16A12, FRG1FP, ARID4B, GPATCH2, C14orf93, MED19, RAB3GAP2, POU6F2, RP11-12A20.7, CENPE, SEC63, FUNDC2,
TSNAX, RP11-804M7.1, ZNF3, BTBD8, IDH3A, BP-21264C1.1, ST13, CCDC112, CTCF, METAP2, GZF1, RAB18, DIS3L, ANAPC7, CDC40, ZNF14, NARS2, TXNL1, UPF2, CSTL1, PIGBOS1, ZNF41, CCAR1, PIN4, U47924.6,
CWC22, RPL3L, TIMM8B, MPHOSPH10, LACTB, AC129778.2, MKRN9P, EIF5B, ATP5F1E, GOPC, SPATA31A7, DCTN5, BAZ1B, WDR89, AC096949.1, DNAJC25, TOP1, KIF3A, ALG10, LDHAL6A, OR56B4, SYNPO2L, FAM218A, AC104978.1, EXOSC9,
GDI2, DENND10, AMMECR1, GCNA, ZBTB33, HSDL2, AQP11, ZNF644, KIF27, UPF3B, RBBP6, MRPL30, SLC12A3, UBTFL9, ZNF257, C5orf24, QRSL1, FKBP4, KRTAP9-6, HMGB1P5, C16orf89, STAG3L4, MFAP1, ZNF525, UPF3AP3,
CHRNA10, SMARCE1, CHKA, RP4-566D2.1, VENTX, TADA2A, SPPL2A, DNM1L, INSC, TTC36, MTCO1P25, CREBL2, GGNBP2, MNS1, GGPS1, TMEM223, AGAP10P, FBXO33, ASCL2, ODR4, RAG1, MAN1A2, MTRF1L, EIF1AX, THNSL1,
ZNF286A, RP11-691N7.6, TXLNG, ZNF90P3, GALNT4, ZC2HC1C, AGGF1, AL356053.1, PUS3, POP1, GIGYF2, DNAJC28, RPL13AP6, DNAJC2, KIFBP, NDUFA5, TTF1, ZNF441, SENP8, CTAGE7P, MBL1P, NBEAP3, IFT74, ANKRD20A8P, MIX23
